positive regulation of SREBP signaling pathway
Xenopus laevis, Gene Ontology annotations

Any process that activates or increases the frequency, rate or extent of the SREBP signaling pathway.

Identifier: GO:2000640
Synonyms: positive regulation of SREBP-mediated signaling pathway; positive regulation of SREBP-mediated signalling pathway
Parent terms: is a positive regulation of intracellular signal transduction; is a regulation of SREBP signaling pathway
Regulates: positively regulates SREBP signaling pathway
Aspect: biological process
Evidence codes: IEA electronic annotation; ISS sequence or structural similarity

Genes annotated directly (2):
- spring1.L (SREBF pathway regulator in golgi 1 L homeolog): acts upstream of or within, IEA
- spring1.S (SREBF pathway regulator in golgi 1 S homeolog): acts upstream of or within, IEA; ISS
